AC108059.1
Homo sapiens, miEAA, NPInter mature

microRNAs (3):
- hsa-miR-200a-5p
- hsa-miR-760
- hsa-miR-141-3p
